# GATA2 Deficiency

Organism: Homo sapiens
Source: DisGeNET, all sources
Class: Disease or Syndrome

Score 0.3 or more (1):
GATA2

Score below 0.1, mostly text-mined (8):
IFNG, CCR7, MECOM, MYH11, TNFRSF11B, CXCR4, ASXL1, MIR126

UMLS: C3280030
